GO term: nuclear retinoid X receptor binding
Species: Xenopus laevis
Database: Gene Ontology annotations
Description: Binding to a nuclear retinoid X receptor.
Identifier: GO:0046965
Synonyms: RXR binding
Parent terms: is a nuclear retinoic acid receptor binding
Aspect: molecular function
Evidence codes: IPI physical interaction; ISS sequence or structural similarity

Genes annotated directly (3):
- birc5.L (baculoviral IAP repeat containing 5 L homeolog): enables, IPI with UniProtKB:P28700 PMID:12535669; ISS
- thra.L (thyroid hormone receptor alpha L homeolog): enables, IPI with rxra.L PMID:8969201; IPI with UniProtKB:P51129 PMID:8969201
- thra.S (thyroid hormone receptor alpha S homeolog): enables, IPI with rxra.L PMID:8969201
